DSC2 (Homo sapiens): relations recorded in curated interaction databases

DSC2 interacts with AFDN (BioGRID) [PMID 34079125]; ANKFY1 (BioGRID) [PMID 34079125]; ARF6 (BioGRID) [PMID 34079125]; ARL13B (BioGRID) [PMID 35844135]; ARL4C (BioGRID) [PMID 35844135]; ARL4D (BioGRID) [PMID 35844135]; ATP2A1 (BioGRID) [PMID 34079125]; B3GAT1 (BioGRID) [PMID 34079125]; BRD2 (BioGRID) [PMID 30554943, 31753913]; BRD3 (BioGRID) [PMID 30554943]; BRD4 (BioGRID) [PMID 30554943, 31239290]; BRWD3 (BioGRID) [PMID 31753913]; BTNL2 (BioGRID) [PMID 33961781]; C11orf52 (BioGRID) [PMID 34079125]; CAV1 (BioGRID) [PMID 34079125]; CD1A (BioGRID) [PMID 33961781]; CDC42 (BioGRID) [PMID 31871319]; CEACAM21 (BioGRID) [PMID 33961781]; CERS3 (BioGRID) [PMID 33961781]; CFC1 (BioGRID) [PMID 33961781]; CFTR (IntAct) [PMID 36012204]; CLDN4 (BioGRID) [PMID 36237976]; CLEC2B (BioGRID) [PMID 33961781]; CLK1 (BioGRID) [PMID 26167880]; CMA1 (BioGRID) [PMID 33961781].
DSC2 interacts with CSGALNACT1 (BioGRID) [PMID 33961781]; CSNK2A2 (IntAct/BioGRID) [PMID 26496610]; CXADR (BioGRID) [PMID 34079125]; DENND6A (BioGRID) [PMID 34079125]; DERL1 (BioGRID) [PMID 34079125]; DIRAS3 (BioGRID) [PMID 34079125]; DNAJC5 (BioGRID) [PMID 33957083]; DSG1 (BioGRID/HPRD) [PMID 9443898]; DSG2 (IntAct/BioGRID/HPRD) [PMID 11853539, 21220045]; DSP (IntAct) [PMID 21220045]; EBAG9 (BioGRID) [PMID 34079125]; EDDM3A (BioGRID) [PMID 33961781]; EEF1AKMT3 (BioGRID) [PMID 33961781]; EGFR (IntAct/BioGRID) [PMID 35384245]; ELAVL1 (BioGRID) [PMID 19322201]; EMD (BioGRID) [PMID 34079125]; EPB41L4A (BioGRID) [PMID 34079125]; EPHA2 (IntAct/BioGRID) [PMID 35384245]; EPHA4 (IntAct/BioGRID) [PMID 35384245]; EPHA5 (IntAct/BioGRID) [PMID 35384245]; EPHA7 (IntAct/BioGRID) [PMID 35384245]; FBXO2 (BioGRID) [PMID 33961781]; FLOT1 (BioGRID) [PMID 34079125]; FNDC5 (BioGRID) [PMID 33961781]; GABARAPL1 (IntAct) [PMID 20562859].
DSC2 interacts with GJA1 (IntAct/BioGRID) [PMID 21220045, 34079125]; GJD3 (BioGRID) [PMID 34079125]; GLDC (BioGRID) [PMID 34244482]; GMCL1 (IntAct/BioGRID) [PMID 26186194, 28514442, 33961781]; GOT1 (BioGRID) [PMID 33961781]; GXYLT1 (BioGRID) [PMID 33961781]; HRAS (IntAct/BioGRID) [PMID 30194290, 30639242]; HSD17B11 (BioGRID) [PMID 34079125]; IFITM1 (BioGRID) [PMID 34709727]; IL5RA (BioGRID) [PMID 33961781]; JUP (BioGRID/HPRD) [PMID 9443898]; KCNJ2 (IntAct) [PMID 32541000]; KCNK3 (IntAct) [PMID 36012204]; KIR2DL4 (BioGRID) [PMID 33961781]; KLK15 (BioGRID) [PMID 33961781]; KRAS (IntAct/BioGRID) [PMID 30194290, 34079125]; LAMP1 (IntAct/BioGRID) [PMID 29568061, 34079125]; LAMP2 (BioGRID) [PMID 34079125]; LAMTOR1 (BioGRID) [PMID 34079125]; LCK (BioGRID) [PMID 34079125]; LILRA3 (BioGRID) [PMID 33961781]; LMAN1 (BioGRID) [PMID 34079125]; LMBR1L (BioGRID) [PMID 31073040]; LRRC59 (BioGRID) [PMID 32788342]; LTK (IntAct/BioGRID) [PMID 35384245].
DSC2 interacts with LYN (BioGRID) [PMID 34079125]; LYZL1 (BioGRID) [PMID 33961781]; MARCKS (BioGRID) [PMID 34079125]; MBNL1 (BioGRID) [PMID 33961781]; NCAPD3 (IntAct) [PMID 29028794]; NCBP2 (IntAct) [PMID 32960270]; NHLRC2 (BioGRID) [PMID 31594818]; NRAS (IntAct/BioGRID) [PMID 30194290, 30639242]; NRSN1 (BioGRID) [PMID 33961781]; NTRK1 (IntAct/BioGRID) [PMID 35384245]; NTRK2 (IntAct/BioGRID) [PMID 35384245]; NUP155 (BioGRID) [PMID 34079125]; OCLN (BioGRID) [PMID 34079125]; OTULINL (BioGRID) [PMID 31056421]; PANX1 (BioGRID) [PMID 34079125]; PI4KA (IntAct/BioGRID) [PMID 28514442]; PI4KAP1 (BioGRID) [PMID 33961781]; PINK1 (BioGRID) [PMID 33961781]; PKP2 (BioGRID/HPRD) [PMID 11790773]; PKP3 (BIND/BioGRID/HPRD) [PMID 12707304]; PRG2 (BioGRID) [PMID 33961781]; PSG11 (BioGRID) [PMID 33961781]; PTPN11 (IntAct) [PMID 35384245]; RAB11A (BioGRID) [PMID 34079125, 37232246]; RAB25 (BioGRID) [PMID 37232246].
DSC2 interacts with RAB2A (BioGRID) [PMID 34079125]; RAB35 (BioGRID) [PMID 34079125]; RAB5A (BioGRID) [PMID 34079125]; RAB9A (BioGRID) [PMID 34079125]; RAC1 (BioGRID) [PMID 31871319]; RAC2 (BioGRID) [PMID 31871319]; RAC3 (BioGRID) [PMID 31871319]; RHOA (BioGRID) [PMID 31871319]; RHOB (BioGRID) [PMID 31871319, 34079125]; RHOC (BioGRID) [PMID 31871319]; RHOD (BioGRID) [PMID 31871319]; RHOF (BioGRID) [PMID 31871319]; RHOG (BioGRID) [PMID 31871319]; RHOH (BioGRID) [PMID 31871319]; RHOJ (BioGRID) [PMID 31871319]; RHOQ (BioGRID) [PMID 31871319]; RHOU (BioGRID) [PMID 31871319]; RHOV (BioGRID) [PMID 31871319]; RND1 (BioGRID) [PMID 31871319]; RND2 (BioGRID) [PMID 31871319]; RND3 (BioGRID) [PMID 31871319]; RPN1 (BioGRID) [PMID 34079125]; RPN2 (BioGRID) [PMID 34079125]; RYK (IntAct/BioGRID) [PMID 21875946, 35384245]; SDF2L1 (BioGRID) [PMID 33961781].
DSC2 interacts with SEC61B (BioGRID) [PMID 34079125]; SEC62 (BioGRID) [PMID 34079125]; SFN (IntAct/BioGRID) [PMID 36931259]; SIRPD (BioGRID) [PMID 33961781]; SKA1 (IntAct/BioGRID) [PMID 26496610]; SLC35F2 (BioGRID) [PMID 33961781]; SLURP1 (BioGRID) [PMID 33961781]; SOX2 (BioGRID) [PMID 34732716]; SRRT (BioGRID) [PMID 33961781]; SSUH2 (BioGRID) [PMID 33961781]; STX4 (BioGRID) [PMID 34079125]; STX6 (BioGRID) [PMID 34079125]; STX7 (BioGRID) [PMID 34079125]; STYK1 (IntAct/BioGRID) [PMID 35384245]; TAFA4 (IntAct/BioGRID) [PMID 28514442, 33961781]; TIFAB (IntAct) [PMID 32101751]; TMEM106A (BioGRID) [PMID 33961781]; TMEM17 (IntAct/BioGRID) [PMID 26638075]; TMEM216 (IntAct/BioGRID) [PMID 26638075]; TMEM30B (IntAct/BioGRID) [PMID 28514442, 33961781]; TMPRSS11B (BioGRID) [PMID 34709727]; TMPRSS4 (BioGRID) [PMID 34709727]; TMT1A (BioGRID) [PMID 34079125]; TNFSF13 (BioGRID) [PMID 33961781]; TRIM24 (BioGRID) [PMID 31753913].
DSC2 interacts with YWHAB (IntAct/BioGRID) [PMID 36931259]; YWHAE (IntAct/BioGRID) [PMID 36931259]; YWHAG (IntAct/BioGRID) [PMID 36931259]; YWHAH (IntAct/BioGRID) [PMID 36931259]; YWHAQ (IntAct/BioGRID) [PMID 36931259]; YWHAZ (IntAct/BioGRID) [PMID 36931259]; ZDHHC19 (BioGRID) [PMID 33961781]; ZFPL1 (BioGRID) [PMID 34079125].